# NMDA glutamate receptor clustering

Organism: Gallus gallus
Source: Gene Ontology annotations
Aspect: biological process
Evidence codes: IEA electronic annotation

The receptor clustering process in which N-methyl-D-aspartate (NMDA) receptors are localized to distinct domains in the cell membrane.

Genes annotated directly (1):
- RELN (reelin): involved in, IEA

Identifier: GO:0097114
Synonyms: N-methyl-D-aspartate receptor clustering; NMDA receptor clustering
Parent terms: is a neurotransmitter-gated ion channel clustering; part of postsynaptic membrane organization
